Organism: Arabidopsis thaliana
Source: Plant Cistrome DAP-seq (O'Malley et al. 2016)
Assay: DAP-seq on native, methylated leaf genomic DNA
Peaks: 406
Target rule: peak summit from 1,000 bp upstream to 200 bp downstream of the gene start

Genes with a peak near their start (117):
Phox4, TRM25, ABO5, MKK5, AT5G44310, AT2G30560, scpl26, E2F3, AT1G15825, Tic20-I, AT5G60460, AT3G01705, AT3G07910, AT3G41762, AT4G34310, GLT1, BSK1, QUA1, CINV1, AT2G41225, AT3G51570, AT2G33550, AT1G56180, OFP12, STN8,
SHW1, TERT, AT2G34970, PDIL5-1, SRS2, GIK, EMB3143, AT2G41760, AT5G66960, AT1G04930, AT1G54215, AT2G04090, AT3G60200, AT5G64320, HMT-1, AT5G62200, AT1G02710, AT2G01023, AT1G73320, AT3G21215, AT1G75000, AT4G38670, AT3G51560, AT4G04925, AT3G54630,
DGR2, AT1G05136, AT4G02820, GLDH, PERK14, AT1G04445, AT1G04670, AT3G50790, AT1G15810, AT2G37980, AT2G13440, AT2G36130, AT2G39020, TIM9, AT3G29300, AT1G48750, AT2G17442, MGT4, AT1G65070, AT2G31018, AT5G61412, AT1G11630, AT1G18680, AT1G47497, AT5G01910,
AFH14, AT1G12030, AT4G21140, AT1G65230, FHIT, AT4G34265, AT2G46308, NTRA, XXT4, CAT5, AT3G41768, AT1G04945, AT2G35790, ATRER1C1, AGO3, AT3G50140, AT3G19630, AT3G04650, AT5G16860, EIF2, AT1G23390, AT2G35920, AT1G11640, AT3G28330, AT3G41761,
LBD11, CYP81F3, ORP1A, LACS6, MED22B, AT2G02061, AT5G14680, ERF11, PDE331, ARP6, AT3G09735, EXO84B, HAP6, GSL1, RPE, AT3G41979, AT1G65080

Regulon: SHN3 binding targets
Family: AP2EREBP
Product: Integrase-type DNA-binding superfamily protein
GEO sample: GSM1925135
